Organism: Homo sapiens
Source: miEAA, miRTarBase mature

microRNAs (7):
hsa-miR-16-5p hsa-miR-196a-5p hsa-miR-98-5p hsa-miR-103a-3p hsa-miR-124-3p hsa-miR-186-5p hsa-miR-151a-3p

microRNA set: DIEXF
